Transcription factor: MAZ (MYC associated zinc finger protein)
Species: Homo sapiens
Database: TransmiR v3, ChIP-seq

Level 1: binding at a predicted promoter (322):
hsa-let-7a-3 hsa-let-7b hsa-let-7c hsa-let-7f-2 hsa-mir-1-1 hsa-mir-101-1 hsa-mir-10392 hsa-mir-10395 hsa-mir-10396a hsa-mir-10396b hsa-mir-10397 hsa-mir-10398 hsa-mir-10399 hsa-mir-10400 hsa-mir-10522 hsa-mir-10523 hsa-mir-10525 hsa-mir-107 hsa-mir-10a hsa-mir-11399 hsa-mir-11401 hsa-mir-1182 hsa-mir-1184-1 hsa-mir-1199 hsa-mir-1205
hsa-mir-1206 hsa-mir-1207 hsa-mir-1208 hsa-mir-12114 hsa-mir-12115 hsa-mir-12117 hsa-mir-12119 hsa-mir-12121 hsa-mir-12122 hsa-mir-12124 hsa-mir-12126 hsa-mir-12127 hsa-mir-12128 hsa-mir-12129 hsa-mir-12130 hsa-mir-12132 hsa-mir-12133 hsa-mir-12135 hsa-mir-12136 hsa-mir-1225 hsa-mir-1231 hsa-mir-1233-1 hsa-mir-1234 hsa-mir-1237 hsa-mir-1243
hsa-mir-1249 hsa-mir-1250 hsa-mir-125b-2 hsa-mir-1260b hsa-mir-1271 hsa-mir-1285-2 hsa-mir-129-2 hsa-mir-1301 hsa-mir-1302-10 hsa-mir-1302-2 hsa-mir-1302-3 hsa-mir-1302-9 hsa-mir-132 hsa-mir-133a-2 hsa-mir-139 hsa-mir-144 hsa-mir-1470 hsa-mir-153-1 hsa-mir-1538 hsa-mir-181a-2 hsa-mir-181b-2 hsa-mir-181c hsa-mir-181d hsa-mir-190a hsa-mir-1915
hsa-mir-192 hsa-mir-194-2 hsa-mir-196a-2 hsa-mir-197 hsa-mir-1976 hsa-mir-2116 hsa-mir-212 hsa-mir-219a-1 hsa-mir-22 hsa-mir-2682 hsa-mir-26a-1 hsa-mir-26b hsa-mir-3085 hsa-mir-3120 hsa-mir-3122 hsa-mir-3124 hsa-mir-3132 hsa-mir-3134 hsa-mir-3139 hsa-mir-3143 hsa-mir-3148 hsa-mir-3158-2 hsa-mir-3167 hsa-mir-3178 hsa-mir-3180-1
hsa-mir-3180-2 hsa-mir-3180-3 hsa-mir-3180-4 hsa-mir-3180-5 hsa-mir-3185 hsa-mir-3188 hsa-mir-3190 hsa-mir-3193 hsa-mir-3194 hsa-mir-3197 hsa-mir-3198-2 hsa-mir-3200 hsa-mir-3202-1 hsa-mir-320b-1 hsa-mir-326 hsa-mir-330 hsa-mir-338 hsa-mir-33b hsa-mir-342 hsa-mir-34a hsa-mir-3529 hsa-mir-3619 hsa-mir-3622a hsa-mir-3648-2 hsa-mir-3649
hsa-mir-3650 hsa-mir-3661 hsa-mir-3663 hsa-mir-3665 hsa-mir-3671 hsa-mir-3678 hsa-mir-3680-2 hsa-mir-3688-2 hsa-mir-3714 hsa-mir-371b hsa-mir-378i hsa-mir-3907 hsa-mir-3908 hsa-mir-3913-1 hsa-mir-3913-2 hsa-mir-3919 hsa-mir-3921 hsa-mir-3925 hsa-mir-3927 hsa-mir-3928 hsa-mir-3978 hsa-mir-422a hsa-mir-4256 hsa-mir-4257 hsa-mir-4258
hsa-mir-4266 hsa-mir-4267 hsa-mir-4285 hsa-mir-4294 hsa-mir-4298 hsa-mir-4304 hsa-mir-4322 hsa-mir-4425 hsa-mir-4428 hsa-mir-4442 hsa-mir-4477b hsa-mir-4486 hsa-mir-4487 hsa-mir-4489 hsa-mir-4492 hsa-mir-4503 hsa-mir-4508 hsa-mir-4513 hsa-mir-4514 hsa-mir-4515 hsa-mir-4516 hsa-mir-451a hsa-mir-4520-2 hsa-mir-4522 hsa-mir-4526
hsa-mir-4530 hsa-mir-4531 hsa-mir-4638 hsa-mir-4649 hsa-mir-4656 hsa-mir-4660 hsa-mir-4664 hsa-mir-4665 hsa-mir-4671 hsa-mir-4674 hsa-mir-4683 hsa-mir-4687 hsa-mir-4690 hsa-mir-4691 hsa-mir-4692 hsa-mir-4696 hsa-mir-4698 hsa-mir-4703 hsa-mir-4706 hsa-mir-4710 hsa-mir-4712 hsa-mir-4716 hsa-mir-4726 hsa-mir-4732 hsa-mir-4734
hsa-mir-4736 hsa-mir-4737 hsa-mir-4746 hsa-mir-4757 hsa-mir-4758 hsa-mir-4763 hsa-mir-4767 hsa-mir-4772 hsa-mir-4773-2 hsa-mir-4779 hsa-mir-4785 hsa-mir-4787 hsa-mir-4793 hsa-mir-4794 hsa-mir-4800 hsa-mir-4802 hsa-mir-490 hsa-mir-5002 hsa-mir-5004 hsa-mir-504 hsa-mir-5087 hsa-mir-5188 hsa-mir-5190 hsa-mir-5196 hsa-mir-548ak
hsa-mir-548ax hsa-mir-548ay hsa-mir-548f-3 hsa-mir-548h-2 hsa-mir-548v hsa-mir-551a hsa-mir-5571 hsa-mir-5580 hsa-mir-5584 hsa-mir-563 hsa-mir-564 hsa-mir-568 hsa-mir-5680 hsa-mir-5684 hsa-mir-5692c-2 hsa-mir-5693 hsa-mir-5696 hsa-mir-5698 hsa-mir-5704 hsa-mir-603 hsa-mir-604 hsa-mir-6073 hsa-mir-6077 hsa-mir-6080 hsa-mir-6083
hsa-mir-6089-1 hsa-mir-6090 hsa-mir-6129 hsa-mir-6131 hsa-mir-6132 hsa-mir-615 hsa-mir-629 hsa-mir-639 hsa-mir-642a hsa-mir-644a hsa-mir-649 hsa-mir-6511a-2 hsa-mir-652 hsa-mir-6529 hsa-mir-657 hsa-mir-661 hsa-mir-663a hsa-mir-670 hsa-mir-6716 hsa-mir-6717 hsa-mir-6720 hsa-mir-6729 hsa-mir-6730 hsa-mir-6752 hsa-mir-6753
hsa-mir-6757 hsa-mir-6763 hsa-mir-6765 hsa-mir-6770-2 hsa-mir-6773 hsa-mir-6775 hsa-mir-6777 hsa-mir-6782 hsa-mir-6788 hsa-mir-6790 hsa-mir-6795 hsa-mir-6796 hsa-mir-6823 hsa-mir-6826 hsa-mir-6833 hsa-mir-6859-2 hsa-mir-6883 hsa-mir-6885 hsa-mir-6886 hsa-mir-6887 hsa-mir-7-3 hsa-mir-711 hsa-mir-7112 hsa-mir-7113 hsa-mir-7152
hsa-mir-7155 hsa-mir-7156 hsa-mir-759 hsa-mir-760 hsa-mir-7706 hsa-mir-7845 hsa-mir-7846 hsa-mir-7850 hsa-mir-8057 hsa-mir-8078 hsa-mir-8082 hsa-mir-8089 hsa-mir-9-1 hsa-mir-9-2 hsa-mir-938 hsa-mir-9718 hsa-mir-98 hsa-mir-9851 hsa-mir-9898 hsa-mir-9903 hsa-mir-9986 hsa-mir-99a

Level 2: binding at a promoter supported by high-throughput data (735):
hsa-mir-3610 hsa-mir-495 hsa-mir-6124 hsa-mir-3662 hsa-mir-5706 hsa-mir-6836 hsa-mir-369 hsa-mir-1322 hsa-mir-3151 hsa-mir-6776 hsa-mir-6881 hsa-mir-3960 hsa-mir-23a hsa-mir-3651 hsa-mir-3133 hsa-mir-3607 hsa-mir-4803 hsa-mir-4750 hsa-mir-129-1 hsa-mir-432 hsa-mir-1268b hsa-mir-449c hsa-mir-4768 hsa-mir-3183 hsa-mir-1914
hsa-mir-3936 hsa-mir-186 hsa-mir-744 hsa-mir-3605 hsa-mir-4753 hsa-mir-5682 hsa-mir-28 hsa-mir-6850 hsa-mir-16-1 hsa-let-7f-1 hsa-mir-4636 hsa-mir-3613 hsa-mir-378d-2 hsa-mir-1909 hsa-mir-6785 hsa-mir-425 hsa-mir-4669 hsa-mir-4479 hsa-mir-6859-3 hsa-mir-770 hsa-mir-6846 hsa-mir-4731 hsa-let-7a-1 hsa-mir-671 hsa-mir-548n
hsa-mir-6819 hsa-mir-6878 hsa-mir-6786 hsa-mir-4755 hsa-mir-3150a hsa-mir-128-1 hsa-mir-4434 hsa-mir-1292 hsa-mir-6512 hsa-mir-4676 hsa-mir-3652 hsa-mir-199a-1 hsa-mir-614 hsa-mir-3160-1 hsa-mir-323b hsa-mir-6515 hsa-mir-493 hsa-mir-3680-1 hsa-mir-486-1 hsa-mir-32 hsa-mir-92a-1 hsa-mir-146b hsa-mir-548j hsa-mir-329-2 hsa-mir-548at
hsa-mir-6745 hsa-mir-576 hsa-mir-4449 hsa-mir-3691 hsa-mir-4709 hsa-mir-4774 hsa-mir-3917 hsa-mir-3677 hsa-mir-99b hsa-mir-1304 hsa-mir-1248 hsa-mir-3620 hsa-mir-6809 hsa-mir-574 hsa-mir-558 hsa-mir-654 hsa-mir-6506 hsa-mir-597 hsa-mir-4452 hsa-mir-543 hsa-mir-6829 hsa-mir-585 hsa-mir-548l hsa-mir-6731 hsa-mir-6727
hsa-mir-199b hsa-mir-149 hsa-mir-4427 hsa-mir-2277 hsa-mir-550a-1 hsa-mir-4748 hsa-mir-2355 hsa-mir-4685 hsa-mir-6818 hsa-mir-4296 hsa-mir-4744 hsa-mir-4506 hsa-mir-6783 hsa-mir-138-1 hsa-mir-571 hsa-mir-939 hsa-mir-30b hsa-mir-3163 hsa-mir-4677 hsa-mir-4673 hsa-mir-4480 hsa-mir-1185-2 hsa-mir-380 hsa-mir-8077 hsa-mir-1825
hsa-mir-210 hsa-mir-15a hsa-mir-1256 hsa-mir-6511b-2 hsa-mir-584 hsa-mir-3618 hsa-mir-7161 hsa-mir-658 hsa-mir-6079 hsa-mir-1255b-2 hsa-mir-3116-1 hsa-mir-30e hsa-mir-1306 hsa-mir-4762 hsa-mir-4766 hsa-mir-6758 hsa-mir-766 hsa-mir-6742 hsa-mir-3162 hsa-mir-452 hsa-mir-339 hsa-mir-758 hsa-mir-1238 hsa-mir-4632 hsa-mir-370
hsa-mir-6824 hsa-mir-4315-1 hsa-mir-4700 hsa-mir-3916 hsa-mir-1302-5 hsa-mir-323a hsa-mir-4422 hsa-mir-376b hsa-mir-320e hsa-mir-6847 hsa-mir-3199-2 hsa-mir-6876 hsa-mir-3926-1 hsa-let-7i hsa-mir-6808 hsa-mir-6821 hsa-mir-191 hsa-mir-4741 hsa-mir-4672 hsa-mir-4701 hsa-mir-1539 hsa-mir-24-1 hsa-mir-487a hsa-mir-635 hsa-mir-548aq
hsa-mir-1262 hsa-mir-708 hsa-mir-6875 hsa-mir-4657 hsa-mir-5687 hsa-mir-365a hsa-mir-6802 hsa-mir-4729 hsa-mir-6892 hsa-mir-489 hsa-mir-3154 hsa-mir-7854 hsa-mir-4725 hsa-mir-6501 hsa-mir-4651 hsa-mir-889 hsa-mir-640 hsa-mir-15b hsa-mir-5187 hsa-mir-1286 hsa-mir-3115 hsa-mir-1307 hsa-mir-6737 hsa-mir-5047 hsa-mir-632
hsa-mir-5579 hsa-mir-4738 hsa-mir-4469 hsa-mir-6081 hsa-mir-621 hsa-mir-8086 hsa-mir-4786 hsa-mir-6822 hsa-mir-8055 hsa-mir-3656 hsa-mir-95 hsa-mir-548aa-2 hsa-mir-1229 hsa-mir-4453 hsa-mir-6789 hsa-mir-7855 hsa-mir-2861 hsa-mir-125a hsa-mir-3658 hsa-mir-6755 hsa-mir-4438 hsa-mir-3614 hsa-mir-4642 hsa-mir-5587 hsa-mir-1285-1
hsa-mir-5585 hsa-mir-637 hsa-mir-6516 hsa-mir-3137 hsa-mir-4523 hsa-mir-1267 hsa-mir-1277 hsa-mir-376a-2 hsa-mir-6791 hsa-mir-6816 hsa-mir-6852 hsa-mir-6084 hsa-mir-411 hsa-mir-548u hsa-mir-320a hsa-mir-6767 hsa-mir-3944 hsa-mir-1255a hsa-mir-4496 hsa-mir-4784 hsa-mir-6505 hsa-mir-130b hsa-mir-4714 hsa-mir-6853 hsa-mir-548t
hsa-mir-6894 hsa-mir-655 hsa-mir-6849 hsa-mir-762 hsa-mir-548ac hsa-mir-4720 hsa-mir-6882 hsa-mir-6879 hsa-mir-1185-1 hsa-mir-6880 hsa-mir-6770-1 hsa-mir-3939 hsa-mir-6807 hsa-mir-641 hsa-mir-579 hsa-mir-7851 hsa-mir-7704 hsa-mir-4292 hsa-mir-1278 hsa-mir-3938 hsa-mir-5194 hsa-mir-8066 hsa-mir-1224 hsa-mir-569 hsa-mir-3121
hsa-mir-185 hsa-mir-761 hsa-mir-4728 hsa-mir-4999 hsa-mir-2276 hsa-mir-6741 hsa-mir-4804 hsa-mir-1287 hsa-mir-218-2 hsa-mir-154 hsa-mir-494 hsa-mir-92b hsa-mir-5191 hsa-mir-6800 hsa-mir-6513 hsa-mir-548al hsa-mir-6806 hsa-mir-134 hsa-mir-6719 hsa-mir-346 hsa-mir-9-3 hsa-mir-765 hsa-mir-4796 hsa-mir-6759 hsa-mir-140
hsa-mir-5095 hsa-mir-3940 hsa-mir-378a hsa-mir-4323 hsa-mir-2467 hsa-mir-3127 hsa-mir-345 hsa-mir-365b hsa-mir-3155a hsa-mir-548aw hsa-mir-1908 hsa-mir-379 hsa-mir-539 hsa-mir-551b hsa-mir-942 hsa-mir-5581 hsa-mir-1197 hsa-mir-4320 hsa-mir-6781 hsa-mir-877 hsa-mir-6766 hsa-mir-103a-1 hsa-mir-6848 hsa-mir-6732 hsa-mir-550a-3
hsa-mir-5000 hsa-mir-4668 hsa-mir-583 hsa-mir-3173 hsa-mir-5001 hsa-mir-6871 hsa-mir-5189 hsa-mir-8064 hsa-let-7e hsa-mir-7974 hsa-mir-96 hsa-mir-4519 hsa-mir-6768 hsa-mir-488 hsa-mir-1178 hsa-mir-623 hsa-mir-636 hsa-mir-6844 hsa-mir-25 hsa-mir-4765 hsa-mir-548e hsa-mir-6804 hsa-mir-6070 hsa-mir-6861 hsa-mir-1253
hsa-mir-6812 hsa-mir-6862-2 hsa-mir-7-1 hsa-mir-5091 hsa-mir-93 hsa-mir-4461 hsa-mir-23b hsa-mir-1193 hsa-mir-4441 hsa-mir-4641 hsa-mir-6772 hsa-mir-6877 hsa-mir-1228 hsa-mir-4771-2 hsa-mir-3912 hsa-mir-3170 hsa-mir-6855 hsa-mir-588 hsa-mir-4525 hsa-mir-3189 hsa-mir-6895 hsa-mir-3942 hsa-mir-4517 hsa-mir-300 hsa-mir-1181
hsa-mir-6797 hsa-mir-4727 hsa-mir-7114 hsa-mir-193a hsa-mir-3177 hsa-mir-664a hsa-mir-6778 hsa-mir-613 hsa-mir-29b-2 hsa-mir-301b hsa-mir-4798 hsa-mir-6893 hsa-mir-1266 hsa-mir-7109 hsa-mir-550a-2 hsa-mir-873 hsa-mir-4658 hsa-mir-6856 hsa-mir-4743 hsa-mir-1180 hsa-mir-1244-1 hsa-mir-3179-1 hsa-mir-541 hsa-mir-4680 hsa-mir-1305
hsa-mir-665 hsa-mir-301a hsa-mir-5572 hsa-mir-3909 hsa-mir-548o-2 hsa-mir-24-2 hsa-mir-4470 hsa-mir-496 hsa-mir-6831 hsa-mir-30c-1 hsa-mir-431 hsa-mir-3943 hsa-mir-5690 hsa-mir-4504 hsa-mir-4733 hsa-mir-29c hsa-mir-3615 hsa-mir-4637 hsa-mir-5003 hsa-mir-4707 hsa-mir-921 hsa-mir-6738 hsa-mir-410 hsa-mir-4295 hsa-mir-6866
hsa-mir-7703 hsa-mir-937 hsa-mir-6842 hsa-mir-4659a hsa-mir-6739 hsa-mir-3191 hsa-mir-4424 hsa-mir-3653 hsa-mir-299 hsa-mir-4511 hsa-mir-6840 hsa-mir-4742 hsa-mir-6761 hsa-mir-151a hsa-mir-381 hsa-mir-6798 hsa-mir-1254-1 hsa-mir-3174 hsa-mir-6827 hsa-mir-198 hsa-mir-1281 hsa-mir-592 hsa-mir-638 hsa-mir-5096 hsa-mir-581
hsa-mir-1273g hsa-let-7d hsa-mir-6857 hsa-mir-449a hsa-mir-6872 hsa-mir-5582 hsa-mir-1273d hsa-mir-4667 hsa-mir-4799 hsa-mir-1276 hsa-mir-6780a hsa-mir-6869 hsa-mir-5192 hsa-mir-7847 hsa-mir-106b hsa-mir-6509 hsa-mir-619 hsa-mir-5088 hsa-mir-26a-2 hsa-mir-922 hsa-mir-624 hsa-mir-876 hsa-mir-21 hsa-mir-4745 hsa-mir-4263
hsa-mir-340 hsa-mir-6864 hsa-mir-3135a hsa-mir-3922 hsa-mir-4633 hsa-mir-616 hsa-mir-548ar hsa-mir-329-1 hsa-mir-656 hsa-mir-27a hsa-mir-4440 hsa-mir-1273f hsa-mir-6504 hsa-mir-6743 hsa-mir-3179-4 hsa-mir-449b hsa-mir-4640 hsa-mir-324 hsa-mir-6747 hsa-mir-499a hsa-mir-612 hsa-mir-361 hsa-mir-142 hsa-mir-136 hsa-mir-3609
hsa-mir-4769 hsa-mir-6751 hsa-mir-375 hsa-mir-653 hsa-mir-8072 hsa-mir-7150 hsa-mir-4797 hsa-mir-6735 hsa-mir-4512 hsa-mir-6511b-1 hsa-mir-548an hsa-mir-1284 hsa-mir-4459 hsa-mir-3140 hsa-mir-6868 hsa-mir-4634 hsa-mir-566 hsa-mir-6837 hsa-mir-1289-1 hsa-mir-940 hsa-mir-5010 hsa-mir-3064 hsa-mir-7106 hsa-mir-4646 hsa-mir-130a
hsa-mir-5006 hsa-mir-1303 hsa-mir-567 hsa-mir-27b hsa-mir-4451 hsa-mir-101-2 hsa-mir-485 hsa-mir-664b hsa-mir-433 hsa-mir-2110 hsa-mir-4681 hsa-mir-605 hsa-mir-5008 hsa-mir-4663 hsa-mir-544a hsa-mir-4764 hsa-mir-6813 hsa-mir-1294 hsa-mir-6746 hsa-mir-6784 hsa-mir-548c hsa-mir-3935 hsa-mir-19a hsa-mir-6865 hsa-mir-6736
hsa-mir-5697 hsa-mir-620 hsa-mir-1236 hsa-mir-6870 hsa-mir-16-2 hsa-mir-600 hsa-mir-4781 hsa-mir-20a hsa-mir-6787 hsa-mir-3158-1 hsa-mir-1293 hsa-mir-412 hsa-mir-647 hsa-mir-6794 hsa-mir-601 hsa-mir-630 hsa-mir-3181 hsa-mir-3157 hsa-mir-4317 hsa-mir-4722 hsa-mir-4498 hsa-mir-5009 hsa-mir-580 hsa-mir-1302-11 hsa-mir-377
hsa-mir-6733 hsa-mir-182 hsa-mir-376a-1 hsa-mir-659 hsa-mir-6835 hsa-mir-933 hsa-mir-148a hsa-mir-4644 hsa-mir-484 hsa-mir-6748 hsa-mir-4485 hsa-mir-4639 hsa-mir-591 hsa-mir-4747 hsa-mir-376c hsa-mir-409 hsa-mir-1913 hsa-mir-224 hsa-mir-4467 hsa-mir-6888 hsa-mir-19b-1 hsa-mir-382 hsa-mir-4749 hsa-mir-30d hsa-mir-320b-2
hsa-mir-4315-2 hsa-mir-4326 hsa-mir-598 hsa-mir-4444-1 hsa-mir-18a hsa-mir-6075 hsa-mir-593 hsa-mir-6125 hsa-mir-559 hsa-mir-33a hsa-mir-548h-3 hsa-mir-7111 hsa-mir-1537 hsa-mir-218-1 hsa-mir-4306 hsa-mir-3666 hsa-mir-4761 hsa-mir-648 hsa-mir-3654 hsa-mir-3128 hsa-mir-193b hsa-mir-769 hsa-mir-609 hsa-mir-4274 hsa-mir-6799
hsa-mir-3659 hsa-mir-487b hsa-mir-17 hsa-mir-6726 hsa-mir-4724 hsa-mir-6889 hsa-mir-6734 hsa-mir-6838 hsa-mir-5089 hsa-mir-4730 hsa-mir-590 hsa-mir-505 hsa-mir-3611 hsa-mir-7856 hsa-mir-626 hsa-mir-6728 hsa-mir-3692 hsa-mir-497 hsa-mir-1226 hsa-mir-4473 hsa-mir-6511a-1 hsa-mir-4688 hsa-mir-155 hsa-mir-4647 hsa-mir-5695
hsa-mir-3138 hsa-mir-1288 hsa-mir-5787 hsa-mir-195 hsa-mir-5090 hsa-mir-548k hsa-mir-1302-4 hsa-mir-6810 hsa-mir-6740 hsa-mir-3973 hsa-mir-8085 hsa-mir-1296 hsa-mir-6843 hsa-mir-3176 hsa-mir-589 hsa-mir-3684 hsa-mir-6779 hsa-mir-556 hsa-mir-6780b hsa-mir-4474 hsa-mir-103a-2 hsa-mir-3164 hsa-mir-555 hsa-mir-4329 hsa-mir-6859-1
hsa-let-7g hsa-mir-3125 hsa-mir-548s hsa-mir-1204 hsa-mir-548a-3 hsa-mir-3146 hsa-mir-668 hsa-mir-6874 hsa-mir-1227 hsa-mir-1343 hsa-mir-2909 hsa-mir-6508 hsa-mir-6862-1 hsa-mir-548as hsa-mir-6769a hsa-mir-5094 hsa-mir-554 hsa-mir-586 hsa-mir-491 hsa-mir-7705 hsa-mir-126 hsa-mir-4654 hsa-mir-1291 hsa-mir-553 hsa-mir-4655
hsa-mir-4782 hsa-mir-6793 hsa-mir-6832 hsa-mir-4653 hsa-mir-454 hsa-mir-4448 hsa-mir-6514 hsa-mir-4721 hsa-mir-7107 hsa-mir-1183 hsa-mir-634 hsa-mir-183 hsa-mir-3161 hsa-mir-6770-3 hsa-mir-6801 hsa-mir-8075 hsa-mir-3126 hsa-mir-8063 hsa-mir-6803 hsa-mir-6845 hsa-mir-7110 hsa-mir-127 hsa-mir-6721 hsa-mir-196a-1 hsa-mir-4723
hsa-mir-337 hsa-mir-455 hsa-mir-378e hsa-mir-4751 hsa-mir-607 hsa-mir-575 hsa-mir-6762 hsa-mir-548d-1 hsa-mir-1273c hsa-mir-628
